microRNA set: NONMMUG016116
Species: Mus musculus
Database: miEAA, NPInter mature

microRNAs (3):
- mmu-miR-140-5p
- mmu-miR-450a-5p
- mmu-miR-876-5p
